autosomal recessive nonsyndromic deafness 63
Rattus norvegicus, Alliance of Genome Resources disease annotations

An autosomal recessive nonsyndromic deafness that is characterized by prelingual onset with severe to profound, stable hearing loss and has material basis in mutation in the LRTOMT gene on chromosome 11q13.

Identifier: DOID:0110515
Synonyms: autosomal recessive deafness 63; AUTOSOMAL RECESSIVE NONSYNDROMIC HEARING LOSS 63; DFNB63; LRTOMT-RELATED CONDITION; LRTOMT-RELATED DISORDERS
Parent terms: is a autosomal recessive nonsyndromic deafness
Evidence codes: IEA electronic annotation

Associated genes (1):
- Tomt (transmembrane O-methyltransferase): implicated via orthology, IEA based on LRTOMT (Hsa), Tomt (Mmu)
